loxapine
Homo sapiens, DSigDB

Evidence: ChEMBL activity

Targets (1):
- DRD1 (dopamine receptor D1): Potency 398.1 nM
